Organism: Escherichia coli K-12
Source: Gene Ontology annotations
Aspect: molecular function
Evidence codes: IDA direct assay; IEA electronic annotation

Genes annotated directly (1):
- alaS (alanine--tRNA ligase/DNA-binding transcriptional repressor): enables, IDA PMID:38653238; IDA PMID:39322678; IEA

GO term: peptide lactyltransferase (ATP-dependent) activity
Catalysis of the reaction: lactate + ATP + L-lysyl-[protein] = N(6)-lactoyl-L-lysyl-[protein]+ AMP + diphosphate. Can also act on free lactate.
Identifier: GO:0141207
Synonyms: peptide lactyltransferase (ATP dependent) activity
Parent terms: is a ligase activity, forming phosphoric ester bonds; is a catalytic activity, acting on a protein
